# Serum

Organism: Rattus norvegicus
Source: miEAA, miRWalk Organs mature

microRNAs (2):
- rno-miR-1-3p
- rno-miR-200c-3p
